GO term: regulation of action potential
Species: Rattus norvegicus
Database: Gene Ontology annotations
Description: Any process that modulates the frequency, rate or extent of action potential creation, propagation or termination. This typically occurs via modulation of the activity or expression of voltage-gated ion channels.
Identifier: GO:0098900
Parent terms: is a regulation of membrane potential; is a regulation of biological process
Regulates: regulates action potential
Child terms with annotated genes: regulation of skeletal muscle contraction via regulation of action potential (1); negative regulation of action potential (11); positive regulation of action potential (16); regulation of cardiac muscle cell action potential (29); regulation of membrane repolarization during action potential (12); regulation of neuronal action potential (18); regulation of action potential firing rate (5); regulation of action potential firing pattern (1); regulation of action potential firing threshold (3)
Aspect: biological process
Evidence codes: IEA electronic annotation; ISO sequence orthology; ISS sequence or structural similarity

Genes annotated directly (1):
- Kcnb1 (potassium voltage-gated channel subfamily B member 1): involved in, ISS; IEA; ISO

Genes annotated directly: involved in, ISO (4):
- Cd36 (CD36 molecule)
- Cd36l1 (CD36 molecule like 1)
- Kcnk16 (potassium two pore domain channel subfamily K member 16)
- LOC134486712 (platelet glycoprotein 4-like)

Further genes annotated to more specific terms (84):
- Adra1a (adrenoceptor alpha 1A)
- Akap9 (A-kinase anchoring protein 9)
- Ank2 (ankyrin 2)
- Atp2a2 (ATPase sarcoplasmic/endoplasmic reticulum Ca2+ transporting 2)
- Bin1 (bridging integrator 1)
- Cacna1c (calcium voltage-gated channel subunit alpha1 C)
- Cacna2d1 (calcium voltage-gated channel auxiliary subunit alpha2delta 1)
- Cacnb3 (calcium voltage-gated channel auxiliary subunit beta 3)
- Calm1 (calmodulin 1)
- Calm2 (calmodulin 2)
- Calm3 (calmodulin 3)
- Camk2d (calcium/calmodulin-dependent protein kinase II delta)
- Casq2 (calsequestrin 2)
- Cav1 (caveolin 1)
- Cav3 (caveolin 3)
- Chrna5 (cholinergic receptor nicotinic alpha 5 subunit)
- Chrnb2 (cholinergic receptor nicotinic beta 2 subunit)
- Cnr1 (cannabinoid receptor 1)
- Cnr2 (cannabinoid receptor 2)
- Cntnap2 (contactin associated protein 2)
- Ctnna3 (catenin alpha 3)
- Cxadr (CXADR cell adhesion molecule)
- Dlg1 (discs large MAGUK scaffold protein 1)
- Dsc2 (desmocollin 2)
- Dsg2 (desmoglein 2)
- Dsp (desmoplakin)
- Ffar3 (free fatty acid receptor 3)
- Fgf12 (fibroblast growth factor 12)
- Fgf13 (fibroblast growth factor 13)
- Flna (filamin A)
- Fmr1 (fragile X messenger ribonucleoprotein 1)
- Gba1 (glucosylceramidase beta 1)
- Gja5 (gap junction protein, alpha 5)
- Hcn1 (hyperpolarization-activated cyclic nucleotide-gated potassium channel 1)
- Hcn4 (hyperpolarization activated cyclic nucleotide-gated potassium channel 4)
- Hnrnpa1 (heterogeneous nuclear ribonucleoprotein A1)
- Ifng (interferon gamma)
- Jup (junction plakoglobin)
- Kcnc2 (potassium voltage-gated channel subfamily C member 2)
- Kcnc4 (potassium voltage-gated channel subfamily C member 4)
- Kcne3 (potassium voltage-gated channel subfamily E regulatory subunit 3)
- Kcnip1 (potassium voltage-gated channel interacting protein 1)
- Kcnj2 (potassium inwardly-rectifying channel, subfamily J, member 2)
- Kcnk3 (potassium two pore domain channel subfamily K member 3)
- Kcnk9 (potassium two pore domain channel subfamily K member 9)
- Kcnq2 (potassium voltage-gated channel subfamily Q member 2)
- Kcnq3 (potassium voltage-gated channel subfamily Q member 3)
- Mecp2 (methyl CpG binding protein 2)
- Mir1 (microRNA 1)
- Mir133a1 (microRNA 133a-1)
- Mir1a-1 (microRNA 1a-1)
- Mir3582 (microRNA 3582)
- Mtnr1b (melatonin receptor 1B)
- Nalcn (sodium leak channel, non-selective)
- Nalf1 (NALCN channel auxiliary factor 1)
- Nos1ap (nitric oxide synthase 1 adaptor protein)
- Nps (neuropeptide S)
- Npy2r (neuropeptide Y receptor Y2)
- Oprk1 (opioid receptor, kappa 1)
- Pawr (pro-apoptotic WT1 regulator)
- Pkp2 (plakophilin 2)
- Pyy (peptide YY)
- Rangrf (RAN guanine nucleotide release factor)
- Rapgef4 (Rap guanine nucleotide exchange factor 4)
- Rnf207 (ring finger protein 207)
- Ryr2 (ryanodine receptor 2)
- Scn5a (sodium voltage-gated channel alpha subunit 5)
- Scn9a (sodium voltage-gated channel alpha subunit 9)
- Slc4a3 (solute carrier family 4 member 3)
- Slc8a2 (solute carrier family 8 member A2)
- Slc9a1 (solute carrier family 9 member A1)
- Slc9a3 (solute carrier family 9 member A3)
- Sptbn4 (spectrin, beta, non-erythrocytic 4)
- Sumo1 (small ubiquitin-like modifier 1)
- Tac1 (tachykinin, precursor 1)
- Tacr1 (tachykinin receptor 1)
- Tbx18 (T-box transcription factor 18)
- Tmem161b (transmembrane protein 161B)
- Tnf (tumor necrosis factor)
- Trpa1 (transient receptor potential cation channel, subfamily A, member 1)
- Trpc4 (transient receptor potential cation channel, subfamily C, member 4)
- Trpm4 (transient receptor potential cation channel, subfamily M, member 4)
- Unc79 (unc-79 subunit of NALCN channel complex)
- Unc80 (unc-80 subunit of NALCN channel complex)
